NONMMUG020620
Mus musculus, miEAA, NPInter mature

microRNAs (36):
mmu-miR-130b-3p mmu-miR-134-5p mmu-miR-141-3p mmu-miR-144-3p mmu-miR-181a-5p mmu-miR-181b-5p mmu-miR-181c-5p mmu-miR-181d-5p mmu-miR-192-5p mmu-miR-19a-3p mmu-miR-19b-3p mmu-miR-200a-3p mmu-miR-215-5p mmu-miR-24-3p mmu-miR-290a-5p mmu-miR-291a-3p mmu-miR-292a-5p mmu-miR-293-5p mmu-miR-294-3p mmu-miR-295-3p mmu-miR-301a-3p mmu-miR-301b-3p mmu-miR-302b-3p mmu-miR-302d-3p mmu-miR-409-3p
mmu-miR-495-3p mmu-miR-5124b mmu-miR-542-3p mmu-miR-6341 mmu-miR-6361 mmu-miR-6369 mmu-miR-6382 mmu-miR-6389 mmu-miR-6410 mmu-miR-6413 mmu-miR-721
